Structure: anal region
Species: Mus musculus
Database: Alliance of Genome Resources curated wild-type expression
Identifier: EMAPA:16831
Parent terms: part of alimentary system
Child terms with annotated genes: cloacal membrane (5); anal canal (28); anal sphincter (1); anus (1)
Aspect: anatomical structure

Genes expressed here (10):
- Bmpr1b (bone morphogenetic protein receptor, type 1B): (TS20, RNA in situ) PMID:12783783
- Dlx5 (distal-less homeobox 5): (TS17, RNA in situ) PMID:30889190
- Eya1 (EYA transcriptional coactivator and phosphatase 1): (TS17, RNA in situ) PMID:21968101; (TS20, RNA in situ) PMID:21968101
- Grhl2 (grainyhead like transcription factor 2): (TS25, RNA in situ) PMID:16831572
- Grhl3 (grainyhead like transcription factor 3): (TS25, RNA in situ) PMID:16831572
- Hnf4a (hepatic nuclear factor 4, alpha): (TS20, immunohistochemistry) PMID:18803630
- Mdk (midkine): (TS23, RNA in situ) PMID:21267068
- Sall1 (spalt like transcription factor 1): (TS19, knock-in reporter) PMID:16790473
- Sall4 (spalt like transcription factor 4): (TS19, knock-in reporter) PMID:16790473
- Six1 (sine oculis-related homeobox 1): (TS17, knock-in reporter) PMID:21968101; (TS19, knock-in reporter) PMID:21968101; 2 more

Further genes annotated to more specific terms (33):
- Wdr31 (WD repeat domain 31)
- Pcsk9 (proprotein convertase subtilisin/kexin type 9)
- Acaa1b (acetyl-Coenzyme A acyltransferase 1B)
- Zfp24 (zinc finger protein 24)
- Rarb (retinoic acid receptor, beta)
- Acaa1a (acetyl-Coenzyme A acyltransferase 1A)
- Esrra (estrogen related receptor, alpha)
- Krt5 (keratin 5)
- Abhd11 (abhydrolase domain containing 11)
- Acsl1 (acyl-CoA synthetase long-chain family member 1)
- Lypd3 (Ly6/Plaur domain containing 3)
- Serpina5 (serine (or cysteine) peptidase inhibitor, clade A, member 5)
- Tmprss4 (transmembrane protease, serine 4)
- Parm1 (prostate androgen-regulated mucin-like protein 1)
- Grhl1 (grainyhead like transcription factor 1)
- Wnt9b (WNT family member 9B)
- Lgals7 (lectin, galactose binding, soluble 7)
- Dpyd (dihydropyrimidine dehydrogenase)
- Rmdn2 (regulator of microtubule dynamics 2)
- Nod1 (nucleotide-binding oligomerization domain containing 1)
- Afp (alpha fetoprotein)
- Pdgfra (platelet derived growth factor receptor, alpha polypeptide)
- Ugt2b34 (UDP glucuronosyltransferase 2 family, polypeptide B34)
- Krt8 (keratin 8)
- Trp63 (transformation related protein 63)
- Psca (prostate stem cell antigen)
- Ttc22 (tetratricopeptide repeat domain 22)
- Nefl (neurofilament, light polypeptide)
- Wnt3 (WNT family member 3)
- Nop14 (NOP14 nucleolar protein)
- Liph (lipase H)
- Dcn (decorin)
- Mgst1 (microsomal glutathione S-transferase 1)
